Relations of Homo sapiens S100A14 in curated interaction databases, through Pathway Commons

S100A14 interacts with AKT1 (IntAct/BioGRID) [PMID 25640309]; ANXA2 (BioGRID) [PMID 24981860]; ASF1A (IntAct/BioGRID) [PMID 24981860]; AURKA (IntAct/BioGRID) [PMID 25640309]; B3GALNT1 (BioGRID) [PMID 26186194]; BAG3 (BioGRID) [PMID 23824909]; BLMH (BioGRID) [PMID 24981860]; CABIN1 (BioGRID) [PMID 24981860]; CALML5 (BioGRID) [PMID 24981860]; CASP8 (IntAct/BioGRID) [PMID 25640309]; CCNF (BioGRID) [PMID 36114006]; CD274 (BioGRID) [PMID 32941674]; CDAN1 (BioGRID) [PMID 24981860]; CDIN1 (BioGRID) [PMID 24981860]; CEP20 (IntAct) [PMID 31837246]; CIDEA (BioGRID) [PMID 26186194]; CYLD (BioGRID) [PMID 27591049]; DDX24 (BioGRID) [PMID 35864588]; DDX39B (BioGRID) [PMID 32989256]; DSC1 (BioGRID) [PMID 24981860]; DSG1 (BioGRID) [PMID 24981860]; DSP (BioGRID) [PMID 24981860]; ECH1 (IntAct) [PMID 29426014]; ERBB2 (IntAct) [PMID 24189400]; ESR2 (BioGRID) [PMID 29509190].
S100A14 interacts with ESRRB (BioGRID) [PMID 24189400]; FABP5 (BioGRID) [PMID 24981860]; FGFR2 (IntAct/BioGRID) [PMID 25640309]; FOXO1 (BioGRID) [PMID 36964488]; GABPA (BioGRID) [PMID 33961781]; GMCL1 (BioGRID) [PMID 26186194]; GOT1 (BioGRID) [PMID 33961781]; GPC1 (BioGRID) [PMID 27576135]; HECW2 (BioGRID) [PMID 24163370]; HIRA (BioGRID) [PMID 24981860]; HSPA8 (BioGRID) [PMID 32687490]; HTRA4 (IntAct/BioGRID) [PMID 31470122]; JUP (BioGRID) [PMID 24981860]; KPLCE (BioGRID) [PMID 24981860]; KPRP (BioGRID) [PMID 24981860]; MAGEA6 (IntAct/BioGRID) [PMID 25416956]; MCM2 (BioGRID) [PMID 25963833]; MOV10 (BioGRID) [PMID 22658674]; MPI (BioGRID) [PMID 26186194]; MYH9 (IntAct) [PMID 31837246]; NEDD4 (IntAct/BioGRID) [PMID 24981860]; PPP2R2B (BioGRID) [PMID 33961781]; PRDM16 (IntAct/BioGRID) [PMID 24981860]; PRNP (BioGRID) [PMID 36543142]; PRSS3 (BioGRID) [PMID 24981860].
S100A14 interacts with PTDSS1 (BioGRID) [PMID 33961781]; RASSF10 (IntAct/BioGRID) [PMID 24366813]; RIPPLY3 (BioGRID) [PMID 33961781]; S100A13 (IntAct/BioGRID) [PMID 32296183]; S100A16 (IntAct/BioGRID) [PMID 16189514, 25416956, 32296183]; SERPINB12 (BioGRID) [PMID 24981860]; SLC8A1 (IntAct) [PMID 31837246]; SMAD4 (IntAct/BioGRID) [PMID 25640309]; SRRT (BioGRID) [PMID 33961781]; ST6GALNAC6 (BioGRID) [PMID 33961781]; ST7 (BioGRID) [PMID 33961781]; STK11 (IntAct/BioGRID) [PMID 25640309]; TDRKH (IntAct/BioGRID) [PMID 24981860]; TLK2 (BioGRID) [PMID 24981860]; TRPM4 (IntAct) [PMID 31837246]; UBN1 (BioGRID) [PMID 24981860]; UBN2 (BioGRID) [PMID 24981860]; UCHL5 (BioGRID) [PMID 21800051]; WEE2-AS1 (BioGRID) [PMID 36123327]; XRCC5 (IntAct/BioGRID) [PMID 24981860]; ZIC1 (IntAct/BioGRID) [PMID 28514442].